HOXB9 (homeobox B9)
Homo sapiens, ChEA3 tissue library, urinary

Content: genes co-expressed with the factor in samples of this tissue

Co-expressed genes (300):
ZNF768, PRR14, NT5C3B, SMARCB1, CSNK1E, EMILIN3, DPYSL5, DVL2, MACROH2A2, MKS1, MEN1, DHFR, CBX2, HIRIP3, REEP2, KHSRP, PELP1, ZNF503, SIX1, RBM10, C1orf35, SMOC1, H1-10, SF1, AGBL5,
ZNF689, NONO, SOX12, NKX2-5, MDC1, DEAF1, RADIL, BARHL2, SSRP1, CTB-50L17.10, FOXC1, CENPV, HTR6, RNF40, UBL7, RPS2, ENTREP3, SAFB, SETD1A, DLX2, POLA2, CDT1, HOXD13, GATA4, MAMSTR,
KCNC1, CPSF7, CDC25A, CRYGD, RBM4, SH3GL3, CERS1, SNRPA, GNAZ, PRCC, ARRB2, SMARCD1, ZNF48, VAX2, MCM7, EMD, PARP1, MLST8, HOXC4, SLAIN1, WASF1, KIF7, PPP5C, CDC7, LBX1,
SPSB4, HOXC11, UNK, NME4, RFC2, PDXP, SLC29A2, ELP5, DLX4, BCL7A, RAC3, MAZ, GBX1, NEUROG2, PITX3, MARCKSL1, MPP2, C19orf81, ANP32A, FOXRED2, PHF21B, DHX30, COPS3, CNOT3, TCOF1,
PSMC3IP, CDX2, EN2, NAA10, EIF3G, PAGR1, MED24, CHAF1A, POU4F1, KCNB2, DNAJC8, BEX3, KHDRBS1, SULT4A1, NT5DC2, GPRASP2, SRRT, MTA1, HMGN2, YWHAE, HOXA5, USP11, SF3B2, RANBP3, NAT14,
FGD1, BEX4, UTS2R, CALY, UBE2O, IGLVIVOR22-1, PHF10, RAD54L, HAND1, DIRAS1, ILF3, IGF2BP1, BRSK2, GDI1, LAS1L, HOXB6, TMEM59L, NRGN, AAAS, HSF2, ATF4, U2AF2, NPAS1, HOXD11, TEDC2,
HNRNPM, RNASEH2A, UBE2S, RTL8A, ZNF777, MCM2, GINS2, ARHGDIG, CFAP119, RPS17, RPS2P55, SPINDOC, BCORL1, CDC45, FBL, EDC3, PRPF38A, SP9, P3H4, TIMELESS, PRAF2, CTXN1, ADAM11, TUBB2B, RNPS1,
FOXG1, RPA2, FBXO10, ZC3H18, SIMC1, PRR22, RANBP1, FMC1-LUC7L2, HOXA10, FAM171A2, BRD2, HAPLN2, TROAP, HNRNPD, TMEM121, UPF3B, CHTOP, SPINK2, LMX1B, HNRNPA0, SF3A1, KIF22, ZBTB12, MYBL2, ELOVL2,
SLIT2, BCOR, CIB2, APBB1, MRPL37, SNRPD3, PTF1A, BRSK1, PEF1, AKIRIN2, PRMT5, DXO, BRD7, SF3A2, HEY1, VGLL2, TIMM17B, INTS14, PHGDH, DLX1, HNRNPH3, BRD8, ZNF511, AURKB, WBP11,
ART5, CSPG5, TRIM28, ANP32B, MCM3, DASS-161H22.6, PTBP1, PKMYT1, OTUD5, LMNB1, CHST10, CKB, RBM14, MCM6, LINC02693, TUBGCP2, RPL36A, H2AX, SLC25A14, EZH2, GTF3C5, HIRA, CDK16, HPRT1, SGTA,
NABP2, SAMD11, MRPL12, UBE2M, GIPC3, DNMT1, TBC1D10B, TMEM31, RPL29, RPS15, RNF187, URAD, SMARCA4, CCDC140, BAP1, TMEM221, CHD1L, ANKRD13B, POMGNT2, NASP, RPL8, STIP1, RPL27, ELK1, SYT3,
PIANP, PNMA8A, SMC3, HNRNPAB, HNRNPL, AHSA1, RFC5, SENP3, C22orf46P, FKBP3, POLDIP3, BEX2, ESS2, DADB-110M10.7, XXBAC-BPG32J3.19, NVL, RPL14, NCOA5, FUS, CEP131, RNASEH2C, SUMO2, RP11-251G23.2, RBM22, HOXB8
